Organism: Sus scrofa
Source: Gene Ontology annotations
Aspect: biological process
Evidence codes: IEA electronic annotation

Genes annotated directly (2):
- NUDT18 (nudix hydrolase 18): involved in, IEA
- ENTPD4 (ectonucleoside triphosphate diphosphohydrolase 4): involved in, IEA

GO term: GDP catabolic process
The chemical reactions and pathways resulting in the breakdown of GDP, guanosine 5'-diphosphate.
Identifier: GO:0046712
Synonyms: GDP breakdown; GDP catabolism; GDP degradation
Parent terms: is a purine ribonucleotide catabolic process; is a purine ribonucleoside diphosphate catabolic process; is a GDP metabolic process
